# Appendicitis

Organism: Homo sapiens
Source: Enrichr library Jensen DISEASES
Set type: genes associated with a disease
Resource: http://diseases.jensenlab.org/

Genes (14):
BET1 CRP CTRC DNAH3 IL6 IRF2BP1 ITGA2 LIAS LRG1 MLKL NODAL SLC9B1 SMOC1 STK10
